Organism: Caenorhabditis elegans
Source: WormCat

Genes (49):
B0554.5, B0554.7, C05G5.1, C08D8.1, C13C4.6, C25E10.4, C25E10.5, C27C12.4, C42C1.8, F14D7.6, F31D5.1, F31D5.2, F36G9.3, F52F10.2, F58G11.4, hrg-13, hrg-14, mfsd-10, mfsd-11, mfsd-12, mfsd-13.1, mfsd-13.2, mfsd-6, mfsd-8.1, mfsd-8.2,
mfsd-8.3, mfsd-8.4, mfsd-8.5, plep-1, samt-1, slcf-2, srsx-34, T14B4.3, T25D3.4, T28C12.1, T28C12.2, W01B6.3, W03C9.6, Y11D7A.3, Y37A1A.2, Y39B6A.27, Y39B6A.29, Y39D8A.1, Y43D4A.3, Y43D4A.4, Y52E8A.6, Y71G12B.25, ZK6.6, ZK6.8

Category: Transmembrane transport: major facilitator
